Organism: Homo sapiens
Source: miEAA, NPInter mature

microRNAs (10):
hsa-miR-1271-3p, hsa-miR-152-3p, hsa-miR-182-3p, hsa-miR-34a-3p, hsa-miR-3681-3p, hsa-miR-520a-5p, hsa-miR-520d-5p, hsa-miR-520f-3p, hsa-miR-744-3p, hsa-miR-96-5p

microRNA set: NONHSAG005163
